Set: TG(20:4(5Z,8Z,11Z,14Z)/18:1(11Z)/20:4(8Z,11Z,14Z,17Z))
Species: Homo sapiens
Database: Harmonizome dataset HMDB Metabolites of Enzymes
Link: http://www.hmdb.ca/metabolites/HMDB54117
Set type: metabolite
Association: protein-metabolite associations by manual literature curation
Measurement: association by literature curation

Genes (34):
- PNPLA3 (patatin like domain 3, 1-acylglycerol-3-phosphate O-acyltransferase)
- PNPLA4 (patatin like domain 4, phospholipase and triacylglycerol lipase)
- LIPC (lipase C, hepatic type)
- APOC3 (apolipoprotein C3)
- CPT1B (carnitine palmitoyltransferase 1B)
- LIPF (lipase F, gastric type)
- MOGAT1 (monoacylglycerol O-acyltransferase 1)
- LPL (lipoprotein lipase)
- MOGAT2 (monoacylglycerol O-acyltransferase 2)
- APOA1 (apolipoprotein A1)
- P4HB (prolyl 4-hydroxylase subunit beta)
- MGLL (monoglyceride lipase)
- CES1 (carboxylesterase 1)
- LIPE (lipase E, hormone sensitive type)
- APOA4 (apolipoprotein A4)
- PLB1 (phospholipase B1)
- MOGAT3 (monoacylglycerol O-acyltransferase 3)
- PNLIPRP2 (pancreatic lipase related protein 2 (gene/pseudogene))
- LIPG (lipase G, endothelial type)
- LIPA (lipase A, lysosomal acid type)
- CPT2 (carnitine palmitoyltransferase 2)
- DGAT2 (diacylglycerol O-acyltransferase 2)
- APOA5 (apolipoprotein A5)
- APOB (apolipoprotein B)
- CPT1A (carnitine palmitoyltransferase 1A)
- PNLIPRP1 (pancreatic lipase related protein 1)
- SLC27A1 (solute carrier family 27 member 1)
- APOE (apolipoprotein E)
- DGAT1 (diacylglycerol O-acyltransferase 1)
- MTTP (microsomal triglyceride transfer protein)
- CEL (carboxyl ester lipase)
- CETP (cholesteryl ester transfer protein)
- CD36 (CD36 molecule (CD36 blood group))
- PNLIP (pancreatic lipase)
